Ctenomys flamarioni: curated Gene Ontology annotations
Source: UniProt-GOA
Evidence codes: ISS sequence or structural similarity

mitochondrial inner membrane (cellular component, GO:0005743)
- MT-CYB (Cytochrome b): located in, ISS
